Organism: Caenorhabditis elegans
Source: Alliance of Genome Resources curated wild-type expression

Genes expressed here (1):
- ptc-3 (Protein patched homolog 3): (Nematoda Life Stage, in situ reporter) PMID:21215260

Further genes annotated to more specific terms (22):
- unc-17 (Vesicular acetylcholine transporter unc-17)
- cdc-25.4 (M-phase inducer phosphatase)
- unc-63 (Acetylcholine receptor subunit alpha-type unc-63)
- sra-1 (Serpentine receptor class alpha-1)
- sra-6 (Serpentine receptor class alpha-6)
- etr-1 (RRM domain-containing protein)
- R01E6.5 (Histidine-rich glycoprotein-like)
- gar-3 (Muscarinic acetylcholine receptor gar-3)
- egl-2 (Potassium voltage-gated channel protein eag)
- cho-1 (High-affinity choline transporter 1)
- lgc-35 (Gamma-aminobutyric acid receptor subunit beta)
- flp-3 (TPLGTMRF-amide)
- gpa-1 (Guanine nucleotide-binding protein alpha-1 subunit)
- unc-38 (Acetylcholine receptor subunit alpha-type unc-38)
- rig-6 (Contactin rig-6)
- unc-7 (Innexin;Innexin unc-7)
- flp-21 (GLGPRPLRF-amide)
- cysl-1 (Cysteine synthase 1)
- pck-1 (Phosphoenolpyruvate carboxykinase)
- top-1 (DNA topoisomerase 1)
- unc-103 (Cyclic nucleotide-binding domain-containing protein;Potassium voltage-gated channel unc-103)
- lin-29 (C2H2-type domain-containing protein;Zinc finger transcription factor lin-29)

Structure: cloaca
a feature of the male tail, caudal to the proctodeum, where the vas deferens and the intestine open out jointly near the tail tip to discharge their contents.
Identifier: WBbt:0005774
Parent terms: is a male-specific anatomical entity; part of alimentary system
Child terms with annotated genes: cloacal neuron (21); cloacal muscle (1)
